Eosinophil, Brain, Glioblastoma
Homo sapiens, CellMarker 2.0

Cell Ontology: CL:0000771
Papers: Immune phenotyping of diverse syngeneic murine brain tumors identifies immunologically distinct types. Nature communications 2020 (PMID 32764562)
Tissue: Brain
Condition: Glioblastoma

Marker genes (2):
- CD68 (CD68 molecule): experiment (PMID 32764562)
- SIGLEC8 (sialic acid binding Ig like lectin 8): experiment (PMID 32764562)
